Organism: Mus musculus
Source: Mouse Genome Informatics, Mammalian Phenotype annotations of single-gene genotypes

Genes whose perturbation gives this phenotype (17):
- Adamts18 (ADAM metallopeptidase with thrombospondin type 1 motif 18): Adamts18<tm1(KOMP)Vlcg>/Adamts18<tm1(KOMP)Vlcg> PMID:31242448
- Celsr1 (cadherin, EGF LAG seven-pass G-type receptor 1): Celsr1<Crsh>/Celsr1<Crsh> PMID:20223754
- Dnaaf11 (dynein axonemal assembly factor 11): Dnaaf11<tm1.2Hmd>/Dnaaf11<tm1.2Hmd> PMID:27353389
- Dnah11 (dynein, axonemal, heavy chain 11): Dnah11<b2b2349Clo>/Dnah11<b2b2349Clo>
- Dync2h1 (dynein cytoplasmic 2 heavy chain 1): Dync2h1<b2b414Clo>/Dync2h1<b2b414Clo>
- Fendrr (Foxf1 adjacent non-coding developmental regulatory RNA): Fendrr<tm1Vlcg>/Fendrr<tm1Vlcg> PMID:25909911
- Fstl1 (follistatin-like 1): Fstl1<tm1.2Mvdh>/Fstl1<tm1.2Mvdh> PMID:21826198; Fstl1<tm2.1(cre/ERT2)Mvdh>/Fstl1<tm2.1(cre/ERT2)Mvdh> PMID:21826198
- Ift74 (intraflagellar transport 74): Ift74<b2b796Clo>/Ift74<b2b796Clo>
- Kif7 (kinesin family member 7): Kif7<b2b2254Clo>/Kif7<b2b2254Clo>
- m2H: m2H/m2H PMID:19614604
- Megf8 (multiple EGF-like-domains 8): b2b1702Clo/b2b1702Clo
- Nat8f5 (N-acetyltransferase 8 (GCN5-related) family member 5): Nat8f5<b2b1702.1Clo>/Nat8f5<b2b1702.1Clo>
- Pierce1 (piercer of microtubule wall 1): Pierce1<Gt(OST3440)Lex>/Pierce1<Gt(OST3440)Lex> PMID:27305836
- Ptk7 (PTK7 protein tyrosine kinase 7): Ptk7<chz>/Ptk7<chz> PMID:20704721
- Scrib (scribbled planar cell polarity): Scrib<m51206BHubr>/Scrib<m51206BHubr> PMID:21559415
- Sec24b (SEC24 homolog B, COPII coat complex component): Sec24b<krb>/Sec24b<krb> PMID:21559415
- Vangl2 (VANGL planar cell polarity 2): Vangl2<Lp>/Vangl2<Lp> PMID:20223754

Further genes annotated to more specific terms (18):
- Cited2 (Cbp/p300-interacting transactivator, with Glu/Asp-rich carboxy-terminal domain, 2)
- Shh (sonic hedgehog signaling molecule)
- Gli3 (GLI-Kruppel family member GLI3)
- Foxf1 (forkhead box F1)
- Gli2 (GLI-Kruppel family member GLI2)
- Frem1 (Fras1 related extracellular matrix protein 1)
- Tcf21 (transcription factor 21)
- Sinhcaf (SIN3-HDAC complex associated factor)
- Adcy9 (adenylate cyclase 9)
- Fras1 (Fraser extracellular matrix complex subunit 1)
- Zfpm2 (zinc finger protein, multitype 2)
- Grhl2 (grainyhead like transcription factor 2)
- Mks1 (MKS transition zone complex subunit 1)
- Unk (unkempt family zinc finger)
- Fgf18 (fibroblast growth factor 18)
- Chtop (chromatin target of PRMT1)
- Fgfr2 (fibroblast growth factor receptor 2)
- Itga8 (integrin alpha 8)

Phenotype: abnormal lung lobe morphology
any structural anomaly of any of the anatomically and functionally distinct subunits (lobes) comprising the left or right lung, where each lobe receives air from its own secondary bronchus and is separated from it neighbors by one or more fissures (walls of connective tissue)
Identifier: MP:0010975
Parent terms: is a abnormal lung morphology
Child terms with annotated genes: abnormal right lung accessory lobe morphology (5); abnormal right lung middle lobe morphology (2); abnormal right lung caudal lobe morphology (1); small lung lobe (7); fused right lung lobes (7); impaired lung lobe morphogenesis (4)
